MBTPS1
Homo sapiens, miEAA, NPInter precursor

microRNAs (3):
- hsa-mir-148b
- hsa-mir-148a
- hsa-mir-196a-2
